# Graves ophthalmopathy

Organism: Rattus norvegicus
Source: Alliance of Genome Resources disease annotations
Evidence codes: IEA electronic annotation

An autoimmune disease of eyes, ear, nose and throat that is characterized by upper eyelid retraction, lid lag, swelling, redness, conjunctivitis, and bulging eyes.

Associated genes (21):
- Ca1 (carbonic anhydrase 1): implicated via orthology, IEA based on CA1 (Hsa)
- Cat (catalase): marker via orthology, IEA based on CAT (Hsa)
- Ccl12 (C-C motif chemokine ligand 12): marker via orthology, IEA based on CCL2 (Hsa)
- Ccl2 (C-C motif chemokine ligand 2): marker via orthology, IEA based on CCL2 (Hsa)
- Ctla4 (cytotoxic T-lymphocyte-associated protein 4): marker via orthology, IEA based on CTLA4 (Hsa) | implicated via orthology, IEA based on CTLA4 (Hsa)
- Icam1 (intercellular adhesion molecule 1): implicated via orthology, IEA based on ICAM1 (Hsa)
- Ifng (interferon gamma): marker via orthology, IEA based on IFNG (Hsa)
- Igf1 (insulin-like growth factor 1): marker via orthology, IEA based on IGF1 (Hsa)
- Il10 (interleukin 10): marker via orthology, IEA based on IL10 (Hsa)
- Il18 (interleukin 18): marker via orthology, IEA based on IL18 (Hsa)
- Il1a (interleukin 1 alpha): marker via orthology, IEA based on IL1A (Hsa)
- Il1rn (interleukin 1 receptor antagonist): implicated via orthology, IEA based on IL1RN (Hsa) | marker via orthology, IEA based on IL1RN (Hsa)
- Il2 (interleukin 2): implicated via orthology, IEA based on IL2 (Hsa)
- Il23r (interleukin 23 receptor): implicated via orthology, IEA based on IL23R (Hsa)
- Il3 (interleukin 3): implicated via orthology, IEA based on IL3 (Hsa)
- Kif1a (kinesin family member 1A): marker via orthology, IEA based on KIF1A (Hsa)
- Pparg (peroxisome proliferator-activated receptor gamma): marker via orthology, IEA based on PPARG (Hsa)
- Ptpn22 (protein tyrosine phosphatase, non-receptor type 22): implicated via orthology, IEA based on PTPN22 (Hsa)
- Serpine1 (serpin family E member 1): marker via orthology, IEA based on SERPINE1 (Hsa)
- Tnf (tumor necrosis factor): implicated via orthology, IEA based on TNF (Hsa)
- Tshr (thyroid stimulating hormone receptor): implicated via orthology, IEA based on TSHR (Hsa)

Identifier: DOID:0081120
Synonyms: Congestive Ophthalmopathy; Dysthyroid Ophthalmopathy; Edematous Ophthalmopathy; Infiltrative Ophthalmopathy; Myopathic Ophthalmopathy; Thyroid Associated Ophthalmopathy
Parent terms: is a autoimmune disease of eyes, ear, nose and throat; is a Graves' disease; is a Hereditary Eye Diseases
